# PROLIFERATION DLBCL SURVIVAL

Organism: Homo sapiens
Source: SignatureDB (Staudt laboratory)

Genes (1):
- GNL3 MYC NPM3
